KSR2 (kinase suppressor of ras 2)
Homo sapiens, KEA3, mentha library

Content: binding partners from mentha

Interacting proteins (128):
RPAP3 RUVBL1 HSP90AB2P PRKAG1 HNRNPH3 ENY2 SLU7 CPSF3 ERCC6 UTS2 TOE1 KCTD5 YWHAB YIF1A POLR2A PFDN6 BRCC3 FKBP8 WDR48 ZNF598 RUVBL2 CTNNB1 MIDEAS DNAAF10 CDC42BPB
MRFAP1 DSTN NIPBL EIF2B5 JAKMIP1 EWSR1 SFSWAP GPN3 PTGES3 SIRT1 CDKN2A YWHAQ WDR6 DCD YWHAZ RPAP2 FKBP5 TFIP11 DCAF8 CDCA4 PYCR3 YWHAH YWHAG HSP90AA1 STUB1
POLR2H GCDH HSPA8 FAM162A PRKAA1 NEFM CDC37 URI1 ISG20L2 BAG2 NKX2-5 POLR2E TP53 COPS6 RABGGTB PDRG1 PPP1R12A PABPN1 ATAD3B SUGT1 ELAVL2 XRCC1 RBM27 GOLGB1 NOB1
HSP90AB1 EPC2 MPP2 S100A8 ZC3H4 SLX9 METTL17 IFT74 ANKFY1 PLOD3 PYGO2 DPCD SPECC1 CTCF NOL10 YEATS4 USP9X LAMA1 KPRP PFDN2 SFN CALML5 SLBP WIZ BLM
MAP3K8 MRPL41 MRPL48 TSPYL1 MAP2K2 MEX3D MAP2K1 BUD31 PPP5C PIH1D1 BRAF CASP14 POLR2I POLR3B FKBP6 GPN1 PTDSS1 BAG5 RSBN1L YWHAE CYB5R3 DSC1 NDUFA13 ROCK2 PJA2
MAPK1 POLR3A TMEM109
